# increased glycosylated hemoglobin level

Organism: Mus musculus
Source: Mouse Genome Informatics, Mammalian Phenotype annotations of single-gene genotypes

greater than normal blood concentration of a modified form of hemoglobin with an attached saccharide molecule

Genes whose perturbation gives this phenotype (6):
- Sim1 (single-minded family bHLH transcription factor 1): Sim1<Rgsc646>/Sim1<+>
- Lepr (leptin receptor): Lepr<db>/Lepr<db> PMID:16113078; Lepr<db-Nokl>/Lepr<db-Nokl> PMID:34390703; Lepr<db>/Lepr<db> PMID:34390703; 1 more
- Insr (insulin receptor): Insr<Rgsc824>/Insr<+>
- Prkab1 (protein kinase, AMP-activated, beta 1 non-catalytic subunit): Prkab1<tm1b(KOMP)Wtsi>/Prkab1<tm1b(KOMP)Wtsi>
- Slc2a2 (solute carrier family 2 (facilitated glucose transporter), member 2): Slc2a2<tm1b(KOMP)Wtsi>/Slc2a2<+>
- Gck (glucokinase): Gck<Rgsc210>/Gck<+> PMID:15102714; Gck<Rgsc272>/Gck<+> PMID:15102714; Gck<Rgsc341>/Gck<+> PMID:15102714; 8 more

Identifier: MP:0006353
Synonyms: increased glycosylated haemoglobin A1c level; increased glycosylated haemoglobin level; increased glycosylated hemoglobin A1c level; increased HbA1c level
Parent terms: is a abnormal glycosylated hemoglobin level; is a increased circulating protein level
